Organism: Mus musculus
Source: miEAA, miRPathDB GO Biological process mature

microRNAs (1):
mmu-miR-16-5p

microRNA set: mitochondrial transport
